Organism: Homo sapiens
Source: Enrichr library DisGeNET
Set type: genes associated with a disease
Resource: https://www.disgenet.org

Genes (11):
TNFSF11, PHOX2B, ASCL1, CLCN7, BDNF, TBX3, RET, TCIRG1, GDNF, EDN3, SNX10

Gene set: Abnormality of temperature regulation
